# NIMODIPINE

Organism: Homo sapiens
Source: DGIdb

Targets (18):
- ABCB1 (ATP binding cassette subfamily B member 1): NCI
- ATAD5 (ATPase family AAA domain containing 5): DTC
- CACNA1C (calcium voltage-gated channel subunit alpha1 C): blocker; ChEMBL
- CACNA1D (calcium voltage-gated channel subunit alpha1 D): blocker; ChEMBL
- CACNA1F (calcium voltage-gated channel subunit alpha1 F): blocker, inhibitor; ChEMBL, GuideToPharmacology
- CACNA1S (calcium voltage-gated channel subunit alpha1 S): blocker, inhibitor; ChEMBL, GuideToPharmacology
- CACNG1 (calcium voltage-gated channel auxiliary subunit gamma 1): TEND, TdgClinicalTrial
- CFTR (CF transmembrane conductance regulator): activator; GuideToPharmacology
- CYP3A5 (cytochrome P450 family 3 subfamily A member 5): PharmGKB
- FOS (Fos proto-oncogene, AP-1 transcription factor subunit): NCI
- GFAP (glial fibrillary acidic protein): NCI
- NOS2 (nitric oxide synthase 2): NCI
- NR1H4 (nuclear receptor subfamily 1 group H member 4): DTC
- NR3C2 (nuclear receptor subfamily 3 group C member 2): inhibitor; ChEMBL, GuideToPharmacology
- NTF3 (neurotrophin 3): NCI
- P2RX4 (purinergic receptor P2X 4): modulator; GuideToPharmacology
- SERPINE1 (serpin family E member 1): NCI
- SLC25A20 (solute carrier family 25 member 20): TTD
